Compound: SM311
Species: Homo sapiens
Database: Probes & Drugs

Targets (8):
- AAK1 (AP2 associated kinase 1): cellular pActivity 4.98
- CDKL2 (cyclin dependent kinase like 2): cellular pActivity 5.82
- LIMK1 (LIM domain kinase 1): inhibitor; biochemical pActivity 6.8; cellular pActivity 7.35
- LIMK2 (LIM domain kinase 2): cellular pActivity 5.17
- MAPK10 (mitogen-activated protein kinase 10): cellular pActivity 4.59
- MAPK8 (mitogen-activated protein kinase 8): cellular pActivity 4.64
- MAPK9 (mitogen-activated protein kinase 9): cellular pActivity 4.84
- STK32B (serine/threonine kinase 32B): cellular pActivity 4.51
